# microtubule cytoskeleton

Organism: Aspergillus nidulans FGSC A4
Source: Gene Ontology annotations
Aspect: cellular component
Evidence codes: IBA biological aspect of ancestor; IEA electronic annotation

The part of the cytoskeleton (the internal framework of a cell) composed of microtubules and associated proteins.

Genes annotated directly (2):
- ANIA_02128 (putative microtubule associated protein (Ase1)): located in, IEA
- nudF (dynein regulator nudF): is active in, IBA | located in, IEA

Genes annotated directly: is active in, IBA (9):
- aspD (septin CDC10)
- aspE (septin)
- ANIA_08270 (uncharacterized protein)
- ANIA_01056 (WD40 repeat domain-containing protein)
- aspC (septin aspC)
- aspA (septin aspA)
- ANIA_06176 (putative tubulin-specific chaperone Rbl2)
- aspB (septin aspB)
- ANIA_01099 (protein phosphatase regulator BUD14)

Further genes annotated to more specific terms (119):
ANIA_04417, ANIA_05403, ANIA_03185, ANIA_03721, ANIA_00926, ANIA_04085, ANIA_03213, ANIA_07048, ANIA_01309, ANIA_06187, ANIA_06323, nudG, ANIA_10691, hymA, rpn8, ANIA_10225, ANIA_06914, ANIA_09413, eb1, ANIA_05815, ANIA_05343, ANIA_04612, ANIA_04563, ANIA_02886, nudI,
bimG, ANIA_00281, nudC, ANIA_09435, ANIA_01912, ANIA_10627, bimB, ANIA_08244, ANIA_08120, plkA, ANIA_05327, uncA, ANIA_08874, ANIA_08751, bimC, ANIA_01005, ANIA_01432, ANIA_01333, ANIA_02759, ANIA_03710, ANIA_02101, ANIA_01322, tubA, mipA, ANIA_04961,
tubC, AN1361, cdc31, ANIA_11166, ANIA_00906, apsB, ANIA_03724, ANIA_00696, kipB, ANIA_02768, ANIA_00655, ANIA_01545, nudE, ANIA_07544, ANIA_02965, kipA, ANIA_01093, nudA, ANIA_05126, nimA, ANIA_02247, ANIA_07206, nimX, ANIA_03589, ANIA_02686,
ANIA_10322, ANIA_01953, ANIA_05022, ANIA_02459, ANIA_06875, ANIA_02773, ANIA_05116, ANIA_02176, ANIA_08023, uncB, tubB, ANIA_02511, camA, ANIA_11344, nimE, ANIA_05735, ANIA_05082, ANIA_03124, ANIA_02137, benA, bcp1, ANIA_01398, ANIA_07578, ANIA_08563, ANIA_04596,
ANIA_01026, ANIA_04664, ANIA_09302, ANIA_04867, ANIA_02927, ANIA_00715, ANIA_06288, ANIA_09467, ANIA_01424, ANIA_05873, cdcA, klpA, alpA, ANIA_10137, ANIA_00143, stu1, ANIA_03062, spc24, ANIA_04917

Identifier: GO:0015630
Parent terms: is a cytoskeleton
Child terms with annotated genes: microtubule organizing center (65); spindle (54); microtubule (42); microtubule associated complex (28); cortical microtubule cytoskeleton (1)
